Organism: Rattus norvegicus
Source: Gene Ontology annotations
Aspect: biological process
Evidence codes: IEA electronic annotation; ISO sequence orthology; ISS sequence or structural similarity

Genes annotated directly (6):
- Cd300lf (Cd300 molecule-like family member F): involved in, ISS; ISO
- Cd300a (Cd300a molecule): involved in, ISO
- Tgfb1 (transforming growth factor, beta 1): involved in, IEA; ISO
- Smurf2 (SMAD specific E3 ubiquitin protein ligase 2): involved in, ISO
- Smad6 (SMAD family member 6): involved in, IEA; ISO
- Smurf1 (SMAD specific E3 ubiquitin protein ligase 1): involved in, IEA; ISO

GO term: negative regulation of MyD88-dependent toll-like receptor signaling pathway
Any process that stops, prevents, or reduces the frequency, rate, or extent of MyD88-dependent toll-like receptor signaling pathway.
Identifier: GO:0034125
Synonyms: negative regulation of MyD88-dependent TLR signaling pathway; negative regulation of MyD88-dependent toll-like receptor signalling pathway
Parent terms: is a negative regulation of toll-like receptor signaling pathway; is a regulation of MyD88-dependent toll-like receptor signaling pathway
Regulates: negatively regulates MyD88-dependent toll-like receptor signaling pathway
